Disease: status epilepticus
Species: Rattus norvegicus
Database: Rat Genome Database disease ontology annotations
Description: A prolonged seizure or seizures repeated frequently enough to prevent recovery between episodes occurring over a period of 20-30 minutes. The most common subtype is generalized tonic-clonic status epilepticus, a potentially fatal condition associated with neuronal injury and respiratory and metabolic dysfunction. Nonconvulsive forms include petit mal status and complex partial status, which may manifest as behavioral disturbances. Simple partial status epilepticus consists of persistent motor, sensory, or autonomic seizures that do not impair cognition (see also EPILEPSIA PARTIALIS CONTINUA). Subclinical status epilepticus generally refers to seizures occurring in an unresponsive or comatose individual in the absence of overt signs of seizure activity. (From N Engl J Med 1998 Apr 2;338(14):970-6; Neurologia 1997 Dec;12 Suppl 6:25-30)
Identifier: DOID:1824
Synonyms: absence status; Complex Partial Status Epilepticus; Electrographic Status Epilepticus; Generalized Convulsive Status Epilepticus; Generalized Status Epilepticus; grand mal status
Parent terms: is a epilepsy
Child terms with annotated genes: Epilepsia Partialis Continua (2)
Evidence codes: IDA direct assay; IEP expression pattern; IMP mutant phenotype; ISO sequence orthology

Genes annotated directly (202):
- Abat: IDA PMID:9344635
- Abcb1a: ISO from CTD PMID:14706787
- Abcb1b: IEP PMID:15380564; ISO from CTD PMID:14706787
- Abcc2: IEP PMID:16504477; ISO from CTD PMID:16504477
- Abcc8: IEP PMID:22050960
- Abcg2: IEP PMID:16190927
- Acan (aggrecan): IEP PMID:22934955
- Adam10: IEP PMID:15950787
- Adam9: IEP PMID:15950787
- Adgrg1: ISO from ClinVar PMID:25741868
- Aif1: IEP PMID:17178407
- Alad: IEP PMID:20026167
- Aldh18a1: ISO from ClinVar PMID:25741868
- Ank3: IEP PMID:19306853; ISO from CTD PMID:19306853
- Apex1: IEP PMID:11852039
- Apod: IEP PMID:10372566
- Aqp1: IEP PMID:19619613
- Aqp4 (aquaporin 4): IMP PMID:20886625; ISO from CTD PMID:20886625; ISO PMID:22361023 | severity, ISO PMID:22361023
- Ascl1: IEP PMID:11564418
- Atm: IEP PMID:11852039
- Atp1a3: ISO from ClinVar PMID:22842232
- Atp2a2: ISO from CTD PMID:15288437
- Bax: treatment, IEP PMID:22849356
- Bcl2: IEP PMID:18076646 | treatment, IDA PMID:22842798
- Bcl2l1 (Bcl2-like 1): IEP PMID:24051278
- Bcl2l2: IEP PMID:15036620
- Bdnf: IMP PMID:19366663; IMP PMID:19686240; ISO from CTD PMID:8635431
- Becn1: IEP PMID:19138675; ISO from CTD PMID:19138675
- Bid: IEP PMID:18395616
- Cacna1a: ISO from ClinVar PMID:18597946
- Casp1: ISO from CTD PMID:18571097
- Casp2: disease progression, IEP PMID:17627033
- Casp3: ISO from CTD PMID:16679645 | treatment, IEP PMID:20214503
- Casp6 (caspase 6): IDA PMID:15749343
- Casp8: IEP PMID:15036620; ISO from CTD PMID:18571097
- Cat: ISO from CTD PMID:15245787
- Ccl2: IEP PMID:17950261; ISO from CTD PMID:19490431
- Ccl3: IEP PMID:22248156; ISO from CTD PMID:19490431
- Ccl4: IEP PMID:21731074
- Ccnd1 (cyclin D1): treatment, IDA PMID:24051278
- Ccr10: ISO from CTD PMID:17181556
- Ccr2: ISO from CTD PMID:19490431
- Ccr3: ISO from CTD PMID:19490431
- Ccr5: IEP PMID:22248156
- Ccr7: ISO from CTD PMID:17181556
- Ccr8: ISO from CTD PMID:17181556
- Ccr9: ISO from CTD PMID:17181556
- Cd40: ISO from CTD PMID:18455351
- Cdh2: ISO from CTD PMID:12125071
- Cep55: ISO from ClinVar PMID:25741868
- Cfl1: treatment, IEP PMID:27642592
- Chd2: ISO from ClinVar PMID:23708187
- Ckmt1: IEP PMID:20979657
- Clcn4: ISO from ClinVar PMID:25741868
- Cnr1: IEP PMID:19368833; ISO from CTD PMID:19368833
- Creld1: ISO from ClinVar PMID:25741868
- Crh: ISO from CTD PMID:7756609
- Crp: IEP PMID:23398413
- Cx3cl1 (C-X3-C motif chemokine ligand 1): treatment, IMP PMID:21481949
- Cx3cr1: treatment, IMP PMID:21481949
- Cxcl1: IEP PMID:21535896
- Cxcl12: IEP PMID:19054393
- Cyp11a1: IEP PMID:16780839
- Dab1: IEP PMID:17314278
- Dcx: ISO from ClinVar PMID:11071144
- Dmd: IEP PMID:20886625; ISO from CTD PMID:20886625
- Dnm1l: ISO from ClinVar PMID:20696759
- Dpysl2: treatment, IEP PMID:22761705
- Eef1a2: ISO from ClinVar PMID:25741868
- Eif2ak2: ISO from CTD PMID:16492139
- Eif2ak3 (eukaryotic translation initiation factor 2 alpha kinase 3): ISO from CTD PMID:16492139
- Eif2s1: ISO from CTD PMID:15003282
- Elavl4: IEP PMID:17577668
- Epo: ISO from CTD PMID:16679645
- Erbb4: IDA PMID:22158510
- Flna: ISO from ClinVar PMID:16299064
- Fos: ISO from CTD PMID:16696126
- Foxo3: ISO PMID:23278239
- Gabrb2: ISO from ClinVar PMID:25741868
- Gabrb3: IEP PMID:31356824
- Gap43: ISO from CTD PMID:10366005
- Gata3: ISO from ClinVar PMID:14985365
- Gdnf: ISO from CTD PMID:12914250
- Ghsr: IEP PMID:23129314
- Gjb6: IEP PMID:12359154
- Glp1r: ISO PMID:12925848
- Glul: ISO from ClinVar PMID:25741868
- Gria1: IEP PMID:19914343; IEP PMID:25457025
- Gria2: IEP PMID:25457025; ISO from CTD PMID:19222700
- Grik1: IDA PMID:12724156
- Grin1: IEP PMID:25457025
- Grin2a: IEP PMID:25457025; IEP PMID:25737709
- Grin2b: treatment, IEP PMID:25737709
- Grm1: ISO from CTD PMID:15058486
- Grm5: ISO from CTD PMID:17634364
- Grm8: ISO PMID:17430409
- Grn: IEP PMID:23887054
- Gsk3b: treatment, IEP PMID:22761705
- H2ax: IDA PMID:21613478
- Hcn1: IEP PMID:21976514
- Hmox1: IEP PMID:20971094; ISO from CTD PMID:20971094
- Hnrnpu: ISO from ClinVar PMID:22678713
- Hrh3: IEP PMID:16137576
- Hsd11b1: IEP PMID:22050960
- Hspa1a: ISO PMID:22509781
- Hspa1b: ISO PMID:22509781
- Hspb1: ISO from CTD PMID:20971094
- Htra2: IEP PMID:21132459
- Idh2: IDA PMID:29778462
- Il18: IDA PMID:20674684
- Il1b: IDA PMID:22960129; IEP PMID:14678765
- Il1rn: ISO from CTD PMID:19010416
- Il6st: IEP PMID:14614900
- Jun: ISO from CTD PMID:7984056
- Junb: ISO from CTD PMID:7984056
- Jund: ISO from CTD PMID:7984056
- Kcnc4: IEP PMID:17942314; IEP PMID:20971086
- Kcnh1: ISO from ClinVar PMID:25741868
- Kcnj11: IEP PMID:22050960
- Kcnk3: IEP PMID:18671295
- Kcnk5: ISO from CTD PMID:19220408
- Kcnma1: ISO from CTD PMID:18695509
- Kcnq2: ISO from ClinVar PMID:12742592
- Kctd7: ISO from ClinVar PMID:25060828
- Kdm4b: ISO from ClinVar PMID:33232677
- Lamp2: ISO from CTD PMID:19272430
- Mef2c: IEP PMID:18949272; ISO from CTD PMID:18949272
- Mfn1: IEP PMID:27045873
- Mir21: IEP PMID:22019057 | ameliorates, IMP PMID:29751355
- Mmp9 (matrix metallopeptidase 9): IEP PMID:17928157
- Mtor: IDA PMID:23211629; IMP PMID:23724051
- Ncf2: IDA PMID:15606902
- Nefh: ISO PMID:22509781
- Ngf: ISO from CTD PMID:8635431
- Nlgn1: IEP PMID:22539981
- Nlgn2: IEP PMID:22539981
- Nos1: ISO from CTD PMID:20149694
- Nos2: ISO from CTD PMID:20149694
- Npy: IEP PMID:19270346
- Nqo1 (NAD(P)H quinone dehydrogenase 1): treatment, IEP PMID:28386312
- Nr3c1: IEP PMID:22050960
- Nrg1 (neuregulin 1): IEP PMID:22158510
- Nt5e: IEP PMID:16274951
- Ntf3: IEP PMID:22019057; ISO from CTD PMID:8635431
- Ntrk2: ISO from CTD PMID:8635431
- Ntrk3: ISO from CTD PMID:8635431
- Ogg1: IEP PMID:18295498
- Olig2: IEP PMID:31415741
- Osbpl2: treatment, IEP PMID:33132826
- Osbpl7: ISO from ClinVar PMID:25741868
- Pafah1b1 (platelet-activating factor acetylhydrolase 1b, regulatory subunit 1): IEP PMID:10398295
- Pafah1b2: IEP PMID:10398295
- Pcp4: IEP PMID:20505763
- Pgf: IEP PMID:22079325
- Pign: ISO from ClinVar PMID:16199547
- Plat (plasminogen activator, tissue type): IDA PMID:17040480
- Plau: IDA PMID:17040480; IEP PMID:19527776; ISO PMID:20026272
- Plaur: IEP PMID:19527776
- Pnpo: ISO from CTD PMID:19356691
- Polg: IEP PMID:18295498; ISO from ClinVar PMID:11431686
- Ppp1r1b: IDA PMID:25219249
- Prkcb: IEP PMID:15058486
- Prox1: IEP PMID:17042797
- Ptger2: treatment, IMP PMID:25656476; ISO PMID:22323596; ISO PMID:36460083
- Ptgs2: IMP PMID:20643531; ISO from CTD PMID:18988310; ISO PMID:32913950
- Ptk2b: IEP PMID:16600505; ISO from CTD PMID:16600505
- Ptprz1: IEP PMID:10582521
- Qdpr: IEP PMID:17366478
- Rela: IDA PMID:17727632
- Reln (reelin): IEP PMID:17314278; ISO from ClinVar PMID:25741868
- Ret: ISO from CTD PMID:12914250
- Rgs4: IEP PMID:19126440
- Rnu6atac (RNA, U6atac small nuclear): ISO from ClinVar PMID:25741868
- Ryr1: ISO from ClinVar PMID:25741868
- Scn1a: ISO from ClinVar PMID:17054684
- Scn8a: ISO from CTD PMID:19306853
- Setd5 (SET domain containing 5): ISO from ClinVar PMID:25741868
- Slc12a5: ISO from CTD PMID:20600929
- Slc18a3: ISO PMID:18394802
- Slc6a8: IEP PMID:20979657
- Slc8a1: IEP PMID:15461673; ISO from CTD PMID:20888801
- Slc8a2: IEP PMID:15461673
- Slc8a3: IEP PMID:15461673; ISO from CTD PMID:20888801
- Snta1 (syntrophin, alpha 1): IEP PMID:20886625; ISO from CTD PMID:20886625
- Socs3: IEP PMID:14614901
- Sod2: IEP PMID:25333348
- Src (SRC proto-oncogene, non-receptor tyrosine kinase): IDA PMID:16600505; ISO from CTD PMID:16600505
- Sstr1: ISO from CTD PMID:18951627
- Sstr2 (somatostatin receptor 2): ISO from CTD PMID:18951627
- Sstr3: ISO from CTD PMID:18951627
- Sstr4 (somatostatin receptor 4): IEP PMID:18951627; ISO from CTD PMID:18951627
- Sstr5: ISO from CTD PMID:18951627
- Stxbp1: ISO from ClinVar PMID:19557857
- Tfam: IEP PMID:21854834
- Ticam1: ISO from ClinVar PMID:25741868
- Tmem67: ISO from ClinVar PMID:20232449
- Tnf: IEP PMID:20649973; ISO from CTD PMID:18455351
- Ttn: ISO from ClinVar PMID:25741868
- Ube3a: ISO from ClinVar PMID:25741868
- Vegfa (vascular endothelial growth factor A): ISO from CTD PMID:17533168
- Wdr20: ISO from ClinVar PMID:25741868
- Xrn2: IEP PMID:26869208

Genes annotated directly: ISO from ClinVar (9):
Afg3l2, Arid1b, Naa30, Pik3ca, Rad54l2, Rars2, Sp9, Taf1, Trak1

Further genes annotated to more specific terms (1):
- Pnpla8 (patatin like domain 8, phospholipase A2)
